microRNA set: BCOR
Species: Homo sapiens
Database: miEAA, miRTarBase mature

microRNAs (25):
hsa-let-7a-5p hsa-let-7b-5p hsa-let-7c-5p hsa-let-7f-5p hsa-miR-125b-5p hsa-miR-142-5p hsa-miR-190a-3p hsa-miR-191-5p hsa-miR-192-5p hsa-miR-215-5p hsa-miR-3145-3p hsa-miR-320a-3p hsa-miR-328-3p hsa-miR-335-3p hsa-miR-340-5p hsa-miR-346 hsa-miR-410-3p hsa-miR-425-5p hsa-miR-4753-3p hsa-miR-5007-3p hsa-miR-5197-3p hsa-miR-5590-3p hsa-miR-598-3p hsa-miR-615-3p hsa-miR-6809-3p
